Organism: Drosophila melanogaster
Source: Gene Ontology annotations
Aspect: cellular component
Evidence codes: ISS sequence or structural similarity

Genes annotated directly (1):
- RpS26 (Ribosomal protein S26): located in, ISS

GO term: cytoplasmic side of rough endoplasmic reticulum membrane
The leaflet of the rough endoplasmic reticulum membrane that faces the cytoplasm, including any protein embedded in, attached to, or peripherally associated with it.
Identifier: GO:0098556
Parent terms: is a cytoplasmic side of endoplasmic reticulum membrane; part of rough endoplasmic reticulum membrane
